Gene list: aplasia/hypoplasia of the patella
Species: Homo sapiens
Database: Harmonizome dataset HPO Gene-Disease Associations
Description: Absence or underdevelopment of the patella. (Human Phenotype Ontology, HP_0006498)
Link: http://compbio.charite.de/hpoweb/showterm?id=HP:0006498
Set type: phenotype
Association: gene-phenotype associations by mapping disease genes to disease phenotypes
Measurement: association by data aggregation

Genes (28):
ARID1A, ARID1B, BHLHA9, CDC6, CDT1, CHRNG, ESCO2, FKBP10, GDF5, KAT6B, KIF22, LMX1B, MIPOL1, ORC1, ORC4, ORC6, PITX1, RBM8A, RECQL4, SHOX, SLC26A2, SMARCA4, SMARCB1, SMARCE1, SOX11,
TBX2, TBX4, WNT7A
